Organism: Rattus norvegicus
Source: Gene Ontology annotations
Aspect: molecular function
Evidence codes: IEA electronic annotation; ISO sequence orthology

Genes annotated directly (3):
- Gaa (alpha glucosidase): enables, ISO
- Ganab (glucosidase II alpha subunit): enables, IEA; ISO
- Ganc (glucosidase, alpha; neutral C): enables, IEA

Further genes annotated to more specific terms (5):
- Agl (amylo-alpha-1,6-glucosidase and 4-alpha-glucanotransferase)
- Mgam (maltase-glucoamylase)
- Mgam2 (maltase-glucoamylase 2)
- Mogs (mannosyl-oligosaccharide glucosidase)
- Si (sucrase-isomaltase)

GO term: alpha-glucosidase activity
Catalysis of the hydrolysis of terminal, non-reducing alpha-linked alpha-D-glucose residue with release of alpha-D-glucose.
Identifier: GO:0090599
Parent terms: is a glucosidase activity
Child terms with annotated genes: amylo-alpha-1,6-glucosidase activity (1); glucan 1,4-alpha-glucosidase activity (4); alpha-1,4-glucosidase activity (4); Glc3Man9GlcNAc2 oligosaccharide glucosidase activity (1); oligo-1,6-glucosidase activity (3); sucrose alpha-glucosidase activity (3); glucan 1,3-alpha-glucosidase activity (1); glucan 1,6-alpha-glucosidase activity (1); Glc2Man9GlcNAc2 oligosaccharide glucosidase activity (1)
